Set: proton-transporting two-sector atpase complex, catalytic domain
Species: Homo sapiens
Database: Harmonizome dataset COMPARTMENTS Text-mining Protein Localization Evidence Scores
Description: A protein complex that forms part of a proton-transporting two-sector ATPase complex and catalyzes ATP hydrolysis or synthesis. The catalytic domain (F1, V1, or A1) comprises a hexameric catalytic core and a central stalk, and is peripherally associated with the membrane when the two-sector ATPase is assembled. (Gene Ontology, GO_0033178)
Set type: cellular component
Association: protein-cellular component associations from automated text-mining of biomedical literature
Measurement: association by text-mining

Genes (29):
- AURKAIP1 (aurora kinase A interacting protein 1)
- FAF2 (Fas associated factor family member 2)
- DNAH8 (dynein axonemal heavy chain 8)
- PDCL3 (phosducin like 3)
- ATP11A (ATPase phospholipid transporting 11A)
- MGAM (maltase-glucoamylase)
- ATP5F1E (ATP synthase F1 subunit epsilon)
- BFSP2 (beaded filament structural protein 2)
- TXN (thioredoxin)
- EIF5A (eukaryotic translation initiation factor 5A)
- SLPI (secretory leukocyte peptidase inhibitor)
- PER1 (period circadian regulator 1)
- MCOLN1 (mucolipin TRP cation channel 1)
- SERPINA6 (serpin family A member 6)
- SPX (spexin hormone)
- F9 (coagulation factor IX)
- SULT2A1 (sulfotransferase family 2A member 1)
- SERPINA1 (serpin family A member 1)
- PCK2 (phosphoenolpyruvate carboxykinase 2, mitochondrial)
- PCK1 (phosphoenolpyruvate carboxykinase 1)
- SRSF1 (serine and arginine rich splicing factor 1)
- ATP5PO (ATP synthase peripheral stalk subunit OSCP)
- PTGER4 (prostaglandin E receptor 4)
- CFTR (CF transmembrane conductance regulator)
- FBP1 (fructose-bisphosphatase 1)
- TNFSF13B (TNF superfamily member 13b)
- SHBG (sex hormone binding globulin)
- DDX19B (DEAD-box helicase 19B)
- CDSN (corneodesmosin)
